Phenotype: Bitemporal hemianopia
Species: Homo sapiens
Database: Human Phenotype Ontology gene annotations
Identifier: HP:0030521
Parent terms: is a Heteronymous hemianopia

Genes with this phenotype in their diseases (16):
- AIP (AHR interacting HSP90 co-chaperone): Prolactinoma (ORPHA:2965, occasional)
- AKT1 (AKT serine/threonine kinase 1): Meningioma (ORPHA:2495, frequent)
- BAP1 (BRCA1 associated deubiquitinase 1): Meningioma (ORPHA:2495, frequent)
- BRAF (B-Raf proto-oncogene, serine/threonine kinase): Craniopharyngioma (ORPHA:54595, frequent)
- CDH23 (cadherin related 23): TSH-secreting pituitary adenoma (ORPHA:91347, occasional); Prolactinoma (ORPHA:2965, occasional)
- CTNNB1 (catenin beta 1): Craniopharyngioma (ORPHA:54595, frequent)
- MEN1 (menin 1): Prolactinoma (ORPHA:2965, occasional)
- NF2 (NF2, moesin-ezrin-radixin like (MERLIN) tumor suppressor): Meningioma (ORPHA:2495, frequent)
- PDGFB (platelet derived growth factor subunit B): Meningioma (ORPHA:2495, frequent)
- PIK3CA (phosphatidylinositol-4,5-bisphosphate 3-kinase catalytic subunit alpha): Meningioma (ORPHA:2495, frequent)
- SMARCB1 (SWI/SNF related BAF chromatin remodeling complex subunit B1): Meningioma (ORPHA:2495, frequent)
- SMARCE1 (SWI/SNF related BAF chromatin remodeling complex subunit E1): Meningioma (ORPHA:2495, frequent)
- SMO (smoothened, frizzled class receptor): Meningioma (ORPHA:2495, frequent)
- SUFU (SUFU negative regulator of hedgehog signaling): Meningioma (ORPHA:2495, frequent)
- TERT (telomerase reverse transcriptase): Meningioma (ORPHA:2495, frequent)
- TRAF7 (TNF receptor associated factor 7): Meningioma (ORPHA:2495, frequent)
